# THROMBIN

Organism: Homo sapiens
Source: Harmonizome dataset DGIdb Drug Targets 2026
Set type: drug
Association: protein-drug associations by data aggregation and curation
Measurement: association by data aggregation

Thrombin is a trypsin-like serine protease protein that in humans is encoded by the F2 gene.[2][3] Prothrombin (coagulation factor II) is proteolytically cleaved to form thrombin in the coagulation cascade, which ultimately results in the stemming of blood loss. Thrombin in turn acts as a serine protease that converts soluble fibrinogen into insoluble strands of fibrin, as well as catalyzing many other coagulation-related reactions. (Experimental Factor Ontology, EFO_0003183)

Genes (3):
F5, F8, F10

Link: https://dgidb.org/results?searchType=drug&searchTerms=THROMBIN
